Transcription factor: AT3G52440 (part 2 of 2)
Species: Arabidopsis thaliana
Database: AGRIS AtRegNet

DAP-seq targets, PMID 27203113, continued:
AT4G11310, AT4G11320, AT4G11340, AT4G11393, AT4G11410, AT4G11440, AT4G11550, AT4G11630, AT4G11750, AT4G11790, AT4G11950, AT4G12090, AT4G12190, AT4G12280, AT4G12423, AT4G12640, AT4G12810, AT4G12820, AT4G13040, AT4G13210, AT4G13263, AT4G13264, AT4G13360, AT4G13400, AT4G13500,
AT4G13550, AT4G13600, AT4G13690, AT4G13710, AT4G13720, AT4G13730, AT4G13790, AT4G13800, AT4G13992, AT4G14096, AT4G14165, AT4G14305, AT4G14390, AT4G14403, AT4G14548, AT4G14615, AT4G14661, AT4G14743, AT4G14746, AT4G14819, AT4G14900, AT4G14920, AT4G14930, AT4G14980, AT4G14990,
AT4G15080, AT4G15260, AT4G15590, AT4G15630, AT4G15660, AT4G15670, AT4G15700, AT4G15730, AT4G16008, AT4G16140, AT4G16330, AT4G16380, AT4G16410, AT4G16451, AT4G16490, AT4G16610, AT4G16670, AT4G16745, AT4G16748, AT4G16770, AT4G16850, AT4G17100, AT4G17140, AT4G17150, AT4G17310,
AT4G17390, AT4G17410, AT4G17440, AT4G17565, AT4G17580, AT4G17585, AT4G17587, AT4G17690, AT4G17700, AT4G17810, AT4G17900, AT4G17915, AT4G17940, AT4G17960, AT4G17990, AT4G17998, AT4G18220, AT4G18282, AT4G18310, AT4G18375, AT4G18380, AT4G18425, AT4G18460, AT4G18690, AT4G18870,
AT4G19130, AT4G19160, AT4G19180, AT4G19200, AT4G19220, AT4G19440, AT4G19530, AT4G19590, AT4G20030, AT4G20180, AT4G20190, AT4G20200, AT4G20230, AT4G20320, AT4G20730, AT4G21020, AT4G21060, AT4G21213, AT4G21240, AT4G21360, AT4G21363, AT4G21420, AT4G21500, AT4G21700, AT4G21705,
AT4G21820, AT4G21880, AT4G21890, AT4G21902, AT4G21910, AT4G21920, AT4G22160, AT4G22513, AT4G22520, AT4G22592, AT4G22720, AT4G22730, AT4G22810, AT4G22850, AT4G22860, AT4G22900, AT4G22980, AT4G23090, AT4G23120, AT4G23340, AT4G23432, AT4G23520, AT4G23530, AT4G23870, AT4G23930,
AT4G24015, AT4G24050, AT4G24060, AT4G24160, AT4G24290, AT4G24310, AT4G24550, AT4G24590, AT4G24700, AT4G24710, AT4G24780, AT4G24790, AT4G25070, AT4G25170, AT4G25330, AT4G25433, AT4G25610, AT4G25620, AT4G25690, AT4G25692, AT4G25835, AT4G25980, AT4G26095, AT4G26120, AT4G26180,
AT4G26210, AT4G26290, AT4G26540, AT4G26630, AT4G26675, AT4G26701, AT4G26710, AT4G26940, AT4G26950, AT4G26990, AT4G27090, AT4G27340, AT4G27415, AT4G27435, AT4G27450, AT4G27510, AT4G27560, AT4G27740, AT4G27840, AT4G27852, AT4G27870, AT4G27885, AT4G27900, AT4G28030, AT4G28150,
AT4G28290, AT4G28370, AT4G28650, AT4G28690, AT4G28811, AT4G28890, AT4G28940, AT4G29035, AT4G29050, AT4G29100, AT4G29200, AT4G29450, AT4G29550, AT4G29570, AT4G29600, AT4G29620, AT4G29640, AT4G29650, AT4G29735, AT4G29890, AT4G29930, AT4G29950, AT4G30020, AT4G30100, AT4G30150,
AT4G30170, AT4G30260, AT4G30350, AT4G30400, AT4G30470, AT4G30770, AT4G30825, AT4G31030, AT4G31115, AT4G31150, AT4G31240, AT4G31280, AT4G31360, AT4G31460, AT4G31620, AT4G31740, AT4G31790, AT4G31880, AT4G32050, AT4G32140, AT4G32175, AT4G32290, AT4G32330, AT4G32350, AT4G32370,
AT4G32420, AT4G32470, AT4G32600, AT4G32640, AT4G32670, AT4G32800, AT4G32860, AT4G33080, AT4G33110, AT4G33150, AT4G33160, AT4G33180, AT4G33355, AT4G33380, AT4G33420, AT4G33440, AT4G33620, AT4G33690, AT4G33890, AT4G33905, AT4G34065, AT4G34090, AT4G34180, AT4G34600, AT4G34660,
AT4G34690, AT4G34760, AT4G34881, AT4G34975, AT4G35270, AT4G35380, AT4G35710, AT4G35720, AT4G35820, AT4G35905, AT4G35910, AT4G35987, AT4G36052, AT4G36150, AT4G36170, AT4G36230, AT4G36270, AT4G36440, AT4G36550, AT4G36790, AT4G36925, AT4G36945, AT4G36980, AT4G37080, AT4G37090,
AT4G37100, AT4G37180, AT4G37235, AT4G37440, AT4G37530, AT4G37550, AT4G37553, AT4G37570, AT4G37608, AT4G37660, AT4G37710, AT4G37850, AT4G37860, AT4G38200, AT4G38370, AT4G38660, AT4G38730, AT4G38760, AT4G38790, AT4G38950, AT4G39040, AT4G39160, AT4G39235, AT4G39280, AT4G39420,
AT4G39690, AT4G39700, AT4G39720, AT4G39840, AT4G39860, AT4G39880, AT4G39900, AT4G39985, AT4G40050, AT5G01020, AT5G01120, AT5G01175, AT5G01210, AT5G01260, AT5G01350, AT5G01542, AT5G01660, AT5G01700, AT5G01720, AT5G01732, AT5G01740, AT5G01760, AT5G02220, AT5G02330, AT5G02350,
AT5G02385, AT5G02570, AT5G02580, AT5G02700, AT5G02740, AT5G02890, AT5G02910, AT5G02930, AT5G02960, AT5G03140, AT5G03310, AT5G03430, AT5G03490, AT5G03495, AT5G03560, AT5G03580, AT5G03600, AT5G03640, AT5G03775, AT5G03830, AT5G03870, AT5G03890, AT5G04120, AT5G04267, AT5G04310,
AT5G04320, AT5G04350, AT5G04480, AT5G04500, AT5G04600, AT5G04840, AT5G04860, AT5G04980, AT5G05090, AT5G05140, AT5G05365, AT5G05420, AT5G05510, AT5G05570, AT5G05650, AT5G05670, AT5G05720, AT5G05795, AT5G05840, AT5G06130, AT5G06330, AT5G06360, AT5G06370, AT5G06380, AT5G06400,
AT5G06570, AT5G06670, AT5G06685, AT5G06700, AT5G06970, AT5G07040, AT5G07170, AT5G07330, AT5G07360, AT5G07400, AT5G07685, AT5G07790, AT5G07810, AT5G07940, AT5G08075, AT5G08220, AT5G08230, AT5G08350, AT5G08480, AT5G08540, AT5G09210, AT5G09345, AT5G09445, AT5G09450, AT5G09460,
AT5G09461, AT5G09462, AT5G09463, AT5G09620, AT5G09800, AT5G10278, AT5G10290, AT5G10350, AT5G10570, AT5G10750, AT5G10760, AT5G10820, AT5G10970, AT5G10990, AT5G11010, AT5G11080, AT5G11130, AT5G11240, AT5G11360, AT5G11410, AT5G11460, AT5G11470, AT5G11475, AT5G11760, AT5G11840,
AT5G11870, AT5G11990, AT5G12050, AT5G12085, AT5G12150, AT5G12410, AT5G12460, AT5G12470, AT5G12880, AT5G12890, AT5G12900, AT5G13100, AT5G13181, AT5G13225, AT5G13240, AT5G13250, AT5G13485, AT5G13548, AT5G13560, AT5G13590, AT5G13620, AT5G13655, AT5G13760, AT5G13950, AT5G14120,
AT5G14370, AT5G14460, AT5G14495, AT5G14580, AT5G14690, AT5G14710, AT5G14770, AT5G14790, AT5G14920, AT5G14940, AT5G15010, AT5G15022, AT5G15070, AT5G15140, AT5G15520, AT5G15570, AT5G15640, AT5G15660, AT5G15670, AT5G15680, AT5G15700, AT5G15750, AT5G15845, AT5G15950, AT5G16010,
AT5G16060, AT5G16120, AT5G16230, AT5G16280, AT5G16300, AT5G16360, AT5G16420, AT5G16450, AT5G16550, AT5G16590, AT5G16720, AT5G16860, AT5G16900, AT5G16940, AT5G16960, AT5G17080, AT5G17233, AT5G17250, AT5G17270, AT5G17340, AT5G17570, AT5G17760, AT5G17840, AT5G17850, AT5G17900,
AT5G18040, AT5G18065, AT5G18190, AT5G18250, AT5G18260, AT5G18310, AT5G18450, AT5G18460, AT5G18540, AT5G18600, AT5G18650, AT5G18920, AT5G18970, AT5G18990, AT5G19050, AT5G19060, AT5G19070, AT5G19090, AT5G19100, AT5G19165, AT5G19390, AT5G19440, AT5G19480, AT5G19485, AT5G19510,
AT5G19540, AT5G19640, AT5G19700, AT5G19740, AT5G19830, AT5G19880, AT5G19900, AT5G20030, AT5G20120, AT5G20310, AT5G20580, AT5G20700, AT5G20750, AT5G20780, AT5G20800, AT5G20810, AT5G20860, AT5G21030, AT5G21080, AT5G21105, AT5G21222, AT5G21940, AT5G22210, AT5G22270, AT5G22310,
AT5G22390, AT5G22430, AT5G22470, AT5G22550, AT5G22555, AT5G22560, AT5G22620, AT5G22760, AT5G22780, AT5G22860, AT5G23110, AT5G23155, AT5G23250, AT5G23360, AT5G23370, AT5G23380, AT5G23460, AT5G23575, AT5G23910, AT5G24155, AT5G24200, AT5G24316, AT5G24320, AT5G24390, AT5G24430,
AT5G24620, AT5G24740, AT5G24810, AT5G24830, AT5G24840, AT5G24879, AT5G25050, AT5G25200, AT5G25265, AT5G25280, AT5G25410, AT5G25475, AT5G25490, AT5G25500, AT5G25585, AT5G25590, AT5G25615, AT5G25625, AT5G25750, AT5G25770, AT5G25800, AT5G25820, AT5G25920, AT5G25990, AT5G26080,
AT5G26090, AT5G26190, AT5G26233, AT5G26260, AT5G26300, AT5G26330, AT5G26582, AT5G26620, AT5G26670, AT5G26673, AT5G26730, AT5G26770, AT5G26840, AT5G26990, AT5G27220, AT5G27340, AT5G27550, AT5G27603, AT5G27700, AT5G27860, AT5G27889, AT5G27930, AT5G28060, AT5G28090, AT5G28145,
AT5G28176, AT5G28190, AT5G28200, AT5G28237, AT5G28240, AT5G28253, AT5G28260, AT5G28285, AT5G28300, AT5G28515, AT5G28523, AT5G28560, AT5G28600, AT5G28605, AT5G28630, AT5G28637, AT5G28641, AT5G28642, AT5G28664, AT5G28765, AT5G28773, AT5G28823, AT5G28886, AT5G28888, AT5G28897,
AT5G28935, AT5G28940, AT5G29026, AT5G29029, AT5G29056, AT5G29550, AT5G29560, AT5G29635, AT5G29646, AT5G29807, AT5G29890, AT5G30123, AT5G30390, AT5G30406, AT5G31804, AT5G32037, AT5G32136, AT5G32450, AT5G32470, AT5G32569, AT5G32580, AT5G32605, AT5G32616, AT5G32825, AT5G33200,
AT5G33270, AT5G33285, AT5G33330, AT5G33365, AT5G33370, AT5G33381, AT5G33399, AT5G33428, AT5G34707, AT5G34770, AT5G34832, AT5G34849, AT5G34852, AT5G34865, AT5G34880, AT5G34965, AT5G35073, AT5G35076, AT5G35150, AT5G35180, AT5G35339, AT5G35375, AT5G35400, AT5G35450, AT5G35475,
AT5G35580, AT5G35601, AT5G35603, AT5G35610, AT5G35740, AT5G35753, AT5G35926, AT5G35930, AT5G35932, AT5G35945, AT5G35970, AT5G36190, AT5G36223, AT5G36240, AT5G36260, AT5G36290, AT5G36296, AT5G36297, AT5G36903, AT5G36937, AT5G36990, AT5G37140, AT5G37220, AT5G37230, AT5G37310,
AT5G37360, AT5G37440, AT5G37478, AT5G37730, AT5G37790, AT5G37840, AT5G37870, AT5G37875, AT5G37970, AT5G37980, AT5G38000, AT5G38035, AT5G38096, AT5G38155, AT5G38212, AT5G38380, AT5G38396, AT5G38440, AT5G38510, AT5G38540, AT5G38550, AT5G38790, AT5G38840, AT5G38850, AT5G38910,
AT5G38940, AT5G39090, AT5G39380, AT5G39410, AT5G39430, AT5G39870, AT5G40040, AT5G40060, AT5G40100, AT5G40140, AT5G40275, AT5G40290, AT5G40300, AT5G40316, AT5G40348, AT5G40410, AT5G40460, AT5G40470, AT5G40490, AT5G40540, AT5G40620, AT5G40630, AT5G40700, AT5G40800, AT5G40810,
AT5G40860, AT5G40920, AT5G40970, AT5G40980, AT5G41030, AT5G41060, AT5G41100, AT5G41120, AT5G41190, AT5G41380, AT5G41390, AT5G41401, AT5G41605, AT5G41620, AT5G41690, AT5G41720, AT5G41750, AT5G41760, AT5G41765, AT5G42200, AT5G42203, AT5G42210, AT5G42323, AT5G42360, AT5G42430,
AT5G42504, AT5G42560, AT5G42570, AT5G42591, AT5G42645, AT5G42655, AT5G42660, AT5G42677, AT5G42720, AT5G42730, AT5G42965, AT5G43030, AT5G43240, AT5G43410, AT5G43720, AT5G43745, AT5G43800, AT5G43830, AT5G44065, AT5G44090, AT5G44150, AT5G44220, AT5G44260, AT5G44306, AT5G44520,
AT5G44578, AT5G44660, AT5G44720, AT5G44730, AT5G44760, AT5G44770, AT5G44820, AT5G45000, AT5G45095, AT5G45180, AT5G45190, AT5G45230, AT5G45290, AT5G45320, AT5G45472, AT5G45500, AT5G45570, AT5G45690, AT5G45760, AT5G45790, AT5G45920, AT5G46310, AT5G46580, AT5G46620, AT5G46645,
AT5G46660, AT5G46670, AT5G46730, AT5G46874, AT5G46900, AT5G47030, AT5G47050, AT5G47160, AT5G47180, AT5G47225, AT5G47250, AT5G47380, AT5G47510, AT5G47540, AT5G47700, AT5G47740, AT5G47790, AT5G47800, AT5G47980, AT5G48110, AT5G48175, AT5G48290, AT5G48412, AT5G48465, AT5G48510,
AT5G48560, AT5G48610, AT5G48650, AT5G48660, AT5G48680, AT5G48740, AT5G48800, AT5G49040, AT5G49110, AT5G49120, AT5G49280, AT5G49320, AT5G49334, AT5G49350, AT5G49410, AT5G49525, AT5G49680, AT5G49690, AT5G49700, AT5G49790, AT5G49990, AT5G50010, AT5G50011, AT5G50012, AT5G50090,
AT5G50130, AT5G50150, AT5G50290, AT5G50330, AT5G50340, AT5G50420, AT5G50780, AT5G50915, AT5G50990, AT5G51080, AT5G51150, AT5G51190, AT5G51195, AT5G51250, AT5G51270, AT5G51340, AT5G51410, AT5G51510, AT5G51570, AT5G51880, AT5G52020, AT5G52055, AT5G52390, AT5G52430, AT5G52680,
AT5G52710, AT5G52820, AT5G52882, AT5G53030, AT5G53135, AT5G53144, AT5G53360, AT5G53380, AT5G53440, AT5G53486, AT5G53500, AT5G53540, AT5G53740, AT5G53750, AT5G53770, AT5G53780, AT5G53880, AT5G53960, AT5G54090, AT5G54145, AT5G54210, AT5G54480, AT5G54620, AT5G54661, AT5G54950,
AT5G55135, AT5G55210, AT5G55420, AT5G55508, AT5G55530, AT5G55560, AT5G55600, AT5G55650, AT5G55720, AT5G55750, AT5G55780, AT5G55830, AT5G55855, AT5G56040, AT5G56100, AT5G56160, AT5G56200, AT5G56380, AT5G56440, AT5G56520, AT5G56790, AT5G56865, AT5G56890, AT5G56910, AT5G56960,
AT5G57060, AT5G57070, AT5G57100, AT5G57126, AT5G57130, AT5G57250, AT5G57330, AT5G57400, AT5G57567, AT5G57720, AT5G57770, AT5G57790, AT5G57840, AT5G57887, AT5G58100, AT5G58110, AT5G58160, AT5G58300, AT5G58370, AT5G58390, AT5G58412, AT5G58420, AT5G58530, AT5G58680, AT5G58830,
AT5G59020, AT5G59080, AT5G59105, AT5G59130, AT5G59260, AT5G59360, AT5G59470, AT5G59660, AT5G59840, AT5G59990, AT5G60070, AT5G60090, AT5G60190, AT5G60250, AT5G60430, AT5G60470, AT5G60590, AT5G60610, AT5G60650, AT5G60670, AT5G60700, AT5G60760, AT5G60800, AT5G60805, AT5G60964,
AT5G61140, AT5G61190, AT5G61390, AT5G61412, AT5G61720, AT5G61800, AT5G61990, AT5G62350, AT5G62420, AT5G62560, AT5G62576, AT5G62780, AT5G62800, AT5G62890, AT5G62910, AT5G63020, AT5G63040, AT5G63060, AT5G63100, AT5G63135, AT5G63170, AT5G63180, AT5G63270, AT5G63460, AT5G63550,
AT5G63820, AT5G64341, AT5G64342, AT5G64343, AT5G64450, AT5G64500, AT5G64650, AT5G64735, AT5G64780, AT5G64855, AT5G65000, AT5G65130, AT5G65180, AT5G65220, AT5G65240, AT5G65305, AT5G65440, AT5G65560, AT5G65575, AT5G65590, AT5G65600, AT5G65660, AT5G65687, AT5G65925, AT5G65980,
AT5G66050, AT5G66180, AT5G66220, AT5G66240, AT5G66455, AT5G66535, AT5G66550, AT5G66600, AT5G66770, AT5G66817, AT5G66840, AT5G66950, AT5G67200, AT5G67290, AT5G67350, AT5G67430, AT5G67460, AT5G67490, ATARD2, ATAUX2-11, ATBETAFRUCT4, ATBFRUCT1, AtCaN2, ATCHR12, ATCS,
ATE1, ATG18G, ATG6, ATH1, ATH13, ATH9, ATHM2, ATJ1, ATK1, ATK2, ATK3, ATK4, AtkdsA1, ATL8, ATLP-1, ATM, ATM1, ATMAP65-6, ATMIN7, ATMND1, ATMPK13, ATOZI1, ATP-PRT2, ATPMEPCRC, ATRAD17,
ATRER1C1, ATS1, AtS40-3, ATSAC1B, ATSK12, ATSPS4F, ATSUV3, AXS2, AZI1, B ALPHA, B73, BAG1, BAG2, BAM1, BAM5, BAM6, BAS, BAT1, BBX13, BBX15, BBX18, BBX19, BBX21, BBX8, BCA3,
BCCP2, BEE1, BEH3, BETA-OHASE 2, BGAL1, BGAL3, BGAL9, BGLU12, BGLU28, BGLU31, BGLU40, BGLU42, BGLU6, BGLU7, BG_PPAP, BHLH32, BHLH92, BI1, BIGYIN, BIK1, BIM2, BIP2, BIP3, BLH1, BLH2,
BLH4, BLH5, BLI, BLT, BON1, BON2, BON3, BPA1, BPC3, BPM3, BRH1, BRL1, BRS1, BRX, BRXL1, BS1, BT2, BTI2, BTR1L, bZIP, bZIP16, bZIP2, BZIP27, bZIP4, bZIP43,
bZIP44, bZIP5, bZIP58, bZIP6, BZIP60, BZIP61, BZIP9, BZO1, CAD3, CAF1, CAF2, CAM1, CAM4, CAM8, CAND1, CASP, CAT4, CAX4, CB5-C, CB5-D, CBF4, CBL, CBL2, CBSX5, CBSX6,
CCA1, CCB1, CCB3, CCC1, CcdA, CCoAOMT1, CCP1, CCP2, CCP3, CCR1, CCR2, CDC48B, CDF1, CDF2, CDF3, CDKC;1, CDPK19, CDPK6, CDS4, CDS5, CEL2, CEL3, CEN2, CENP-C, CER10,
CERK1, CESA1, CESA10, CESA2, CESA5, CH1, CHL-CPN10, CHR11, CHR17, CHR38, CHR4, CHR40, CHR5, CHX10, CHX18, CHX23, CHX27, CHX3, CHX9, CIB5, cICDH, CID12, CID13, CID4, CIL,
CIPK2, CIPK20, CIPK22, CIPK25, CIPK5, CKA1, CKI1, ckl12, CKL6, ckl8, CKX3, CKX6, CLA1, CLE11, CLE16, CLE19, CLE2, CLE25, CLE26, CLE41, CLE43, CLE45, CLE5, CLE6, CLE7,
CLE9, CLL2, CLO4, CLP2, CLPB4, CLPP3, CLPR1, CLT3, CLUB, CML11, CMT1, CMT2, CNBT1, CNGC11, CNGC12, CNGC14, CNGC15, CNGC18, CNGC5, CNX2, CO, COAD, COB, COBL11, COL2,
COL5, COP1, COPT4, COPT6, COX15, CP1, CPD, CPI1, CPK1, CPK13, CPK18, CPK21, CPK24, CPK25, CPK29, CPK31, CPL3, Cpn60alpha2, Cpn60beta3, cPT8, CPUORF7, CRC, CRCK1, CRF1, CRF2,
CRF3, CRK16, CRK3, CRK39, CRR2, CRT3, CRU3, CRY3, CSDP1, CSI1, CSLA01, CSLA02, CSLA07, CSLA11, CSLB06, CSLC5, CSLD2, CSLE1, CSLG2, CSP3, CSTF77, CSY3, CTF18, CUC1, CUC3,
CUL4, CW7, CW9, CXE17, CXXS2, CYC1BAT, CYCA1;2, CYCA2;1, CYCA3;4, CYCB1;3, CYCB3;1, CYCD3;1, CYCD3;3, CYCD4;2, CYCH;1, CYCJ18, CYCP4;1, CYCT1;2, CYP5, CYP702A8, CYP704B1, CYP705A12, CYP705A24, CYP705A9, CYP706A4,
CYP707A1, CYP707A3, CYP709B1, CYP718, CYP71B13, CYP71B19, CYP71B20, CYP71B21, CYP722A1, CYP724A1, CYP735A2, CYP78A8, CYP81D11, CYP83B1, CYP86A7, CYP87A2, CYP91A2, CYP94D2, CYP96A1, CYP97A3, CYP97B3, CYS1, CYS2, D27, DAD2,
DAG1, DAR2, DAR7, DBP1, DCL1, DCL3, DCL4, DDB2, DDI1, DEAR2, DEG14, DEK1, DEL1, DES-1-LIKE, DFB, DFC, DFD, DFL1, DG1, DGAT2, DGK7, DGR1, DGS1, DI21, DIN11,
DIN2, DJ1A, DJ1F, DL1D, DME, DOG1, DOGT1, DPA, DPB, DPE1, DPMS3, DREB26, DRIP2, DRM2, DRNL, DRP5A, DRT101, DSEL, DSI-1VOC, DSK2, DUF4, DVL21, DWA3, DXR, DYL1,
E1 ALPHA, EBF2, EBP, EBS1, EBS3, EC1.2, ECA1, ECA4, ECB2, ECH2, ECIP1, ECT8, ECT9, EDA11, EDA14, EDA21, EDA24, EDA3, EDA32, EDA35, EDD1, EDR1, EDR2, EEL, EER4,
EFE, EHD2, EICBP.B, EIF2 ALPHA, EIF4A-2, EIF4A1, EIF4B1, ELF4-L2, ELF6, ELF8, emb1027, EMB1030, EMB1080, emb1129, emb1138, emb1187, EMB1241, emb1427, emb1441, EMB1444, EMB1467, emb1688, emb1974, EMB2279, EMB2369,
emb2410, emb2458, EMB25, EMB2654, EMB2656, emb2734, emb2735, emb2742, EMB2752, EMB2753, EMB2761, EMB2763, EMB2769, EMB2771, EMB2785, EMB2794, EMB3003, EMB3011, EMB3136, EMB3144, EMB3147, EME1A, EME1B, ENGase85A, ENODL12,
ENODL16, ENODL18, ENODL4, ENODL5, ENODL9, EPS1, ER, ERD6, ERF13, ERF7, ERF73, ERF8, ERO2, ESC, ESD4, ESP1, ESR1, ETFQO, ETT, EXL2, EXL5, EXO70A1, EXO70F1, EXO70H2, EXO70H4,
EXPA1, EXPA14, EXPA17, EXPA9, EXPB3, EXT3, F8H, FAC1, FAD2, FAF1, FAF2, FAF3, FAO3, FAP1, FAP2, FAR5, FAR8, FAS1, FAS2, FBA4, FBH2, FBH3, FBR12, FBS3, FCA,
FD4, FES1, Fes1A, FEZ, FH6, FHL, FIB4, FIO1, FIP37, FKD1, FLA1, FLA17, FLA5, FLK, FLS6, FLU, FMA, FMO GS-OX4, FMO GS-OX5, FNR2, FOA1, FOLK, FOP1, FRA3, FRA8,
FRB1, FRO1, FRO2, FRS4, FRS5, FT, FTSZ2-2, FUG1, FUS5, FUS9, FUT2, FUT3, FYPP1, G18E, G6PD1, G6PD2, G6PD6, GA1, GA20OX3, GA2OX2, GA2OX4, GA3OX2, GAD3, GAD4, GAE5,
GAE6, GAI, GAMMA-VPE, GAPA, GAPA-2, GAS41, GASA3, GASA4, GASA6, GATA12, GATA13, GATA19, GATA20, GATA23, GATL2, GATL5, GATL7, GAUT1, GAUT11, GAUT13, GBF2, GC1, GCP4, GDAP1, GDU4,
GFA2, GGPS6, GGR, GGT1, GH3.1, GH3.9, GH9C2, GID1A, GID1B, GID1C, GILT, GIS, GL2, GlcNAc1pUT2, GLK2, GLL22, GLR1.1, GLR2.2, GLR2.5, GLR2.9, GLU1, GLX2-1, GLYI8, GMII, GONST1,
GOS11, GOS12, GPDHp, GPP1, GPX2, GPX5, GR1, GRF10, GRF11, GRF4, GRF9, GRI, GRP17, GRP3S, GRV2, GRXC1, GS2, GSA2, GSK1, GSL03, GSL04, GSL11, GSNAP, GSTF11, GSTT2,
GSTU10, GSTU11, GSTU25, GSTU3, GT18, GTA2, GTE8, GTR2, GulLO4, GulLO6, GulLO7, GUS2, GUT15, H2AXA, HA1, HA6, HA8, HAC4, HAI3, HAK5, HAM4, HAT1, HAT2, HAT3.1, HAT9,
HB-1, HB-3, HB-7, HB1, HB16, HB17, HB2, HB21, HB22, HB32, HB5, HB6, HCF106, HCF136, HCF243, HCS1, HDA15, HDA7, HDA9, HDG1, HDG8, HDR, HEC1, HEC2, HEMA2,
HEME2, HEMG2, HEXO3, HGL1, HIPP20, HIPP27, HIT1, HIT3, HK5, HKT1, HLL, HMA2, HMG1, HMG2, HMGB6, HMT-1, HOL1, HP6, HSFA6B, HSFA7A, HSFB2A, HSFB3, HSFB4, HSL1, HSP1,
HSP60, HST, HTB2, HTB4, HTH, HUA2, HUB1, HVA22D, HXK1, HXK3, IAA13, IAA15, IAA16, IAA18, IAGLU, IAMT1, IBR3, IBR5, ICDH, ICK3, ICK5, ICL, ICS2, IDD11, IDH-IV,
IDH-VI, IDL3, IDN2, IGMT4, IIL1, ILA, ILR2, IMPA-5, IMPA-6, INT2, IP5PI, IPK1, IPK2a, IPT1, IPT2, IPT8, IQD12, IQD14, iqd15, iqd17, IQD22, IQD24, IQD25, IQD26, IQD28,
IQD3, iqd33, IQD5, IQD6, IRE1-1, IREG1, IRX1, IRX9-L, ITPK4, J8, JAL23, JAL33, JMJ18, JMJD5, JOSL, JP630, JR1, JRG21, KAC2, KAN2, KAN3, KCO3, KCR1, KCR2, KCS20,
KCS21, KCS9, KEA1, KEA2, KIN10, KMS1, KNAT7, KRP2, KRP6, KT1, KUF1, KUP5, KUP6, La2, LAC1, LAC8, LACS3, LACS8, LACS9, LARP6a, LAX3, LBD21, LBD29, LBD37, LBD42,
LBD7, LBO1, LCB1, LCR13, LCR23, LCR29, LCR31, LCR43, LCR44, LCR48, LCR5, LCR50, LCR57, LCR60, LCR67, LCR7, LCR84, LCR85, LD, LDA, LEA, LECRKA4.2, LEJ2, LEW1, LGO,
Lhca5, LHW, LigB, LINC3, LIS, LOG3, LOG5, LOJ, LOL2, LON1, LON4, LOV1, LOX6, LPP3, LPP4, LpxB, LRB1, LRR XI-23, LSH5, LSH9, LSM3B, LTI65, LTP12, LTP5, LTPG2,
LUG, LUL3, LUP1, LUP2, MAB1, MAC3A, MAG1, MAK10, MAKR3, MAM1, MAML-4, MAN7, MAP1A, MAP65-7, MAP70-5, MAPKKK17, MAPKKK6, MAPR3, MAX2, MBD02, MBD1, MBD11, MBD3, MBD9, MBF1C,
MC4, MCA1, MCM5, MCT1, MEE13, MEE15, MEE21, MEE23, MEE44, MEE55, MEE62, MEE8, MEE9, MEF19, MEF20, MES1, MES12, MES14, MES16, MES19, MES3, MES6, MFDX1, MFDX2, MGH3,
MGP2, MGT5, MIPS3, MIR156c, MIR157a, MIR158b, MIR159b, MIR161, MIR164c, MIR165b, MIR166a, MIR167c, MIR168a, MIR168b, MIR172a, MIR390a, MIR390b, MIR393b, MIR394a, MIR395b, MIR396a, MIR397a, MIR399a, MIR402, MIR405b,
MIR405d, MIR407, MIR417, MIR418, MIR472, MIR822, MIR834, MIR839, MIR858a, MIR860, MIR865, MIR867, MIRO1, MIZ1, ML2, MLH1, MLH3, MLO10, MLO11, MLO12, MLO13, MLO2, MLO8, MLP-300B, mMDH2,
MMZ1, MMZ2, MMZ3, MNS3, MOD1, MPK1, MPK10, MPL1, MRD1, MRE11, MRL1, MRPL11, MS1, mSFC1, MSH3, MSH4, MSH7, MSL5, MSR1, MSRB7, MT2A, MTHFR2, mtHsc70-1, MTM1, MTO2,
MUB1, MVD1, MYB0, MYB104, MYB105, MYB108, MYB112, MYB118, MYB19, MYB21, MYB27, MYB32, MYB46, MYB49, MYB4R1, MYB58, MYB65, MYB66, MYB68, MYB70, MYB72, MYB73, MYB79, MYB80, MYB81,
MYB84, MYB86, MYB87, MYB9, MYB96, MYC3, MYR1, NAC005, NAC014, NAC027, NAC032, NAC044, NAC045, NAC046, NAC047, NAC050, NAC070, NAC074, NAC080, NAC095, NAC096, NAC097, NAC101, NADP-ME2, NAI2,
NAKR3, NAM, NAP, NAP1;3, NAP57, NAPRT1, NAS4, NAT7, NCED3, NCLPP7, NCRK, NDB2, NDC1, NDPK2, NDT1, NET1A, NET1B, NET1D, NF-YA2, NF-YA5, NF-YA6, NF-YB10, NF-YB13, NF-YB8, NF-YC7,
NF-YC8, NFXL1, NFXL2, NHL12, NHL2, NHL25, NHL3, NHX1, NHX5, NHX8, NIA1, NIG1, NIK1, NIK2, NIK3, NIMIN-2, NIMIN1, NINJA, NIP2;1, NIP3;1, NIT1, NIT3, NKS1, NLA, NLM1,
NOL, NPC5, NPSN12, NRAMP2, NRB4, NRP1, NRPA1, NRPA2, NRPB10, NRPB3, NRPB8A, NRPB8B, NRPB9B, NRPC2, NRPD1A, NRPD1B, NRPD2A, NRPD2B, NRPE5, NRS/ER, NRT2.2, NRT2.3, NRT2.6, NRT2.7, NS1,
NSF, NSH5, NSP5, NTRA, NTT, NUB1, NUDT10, NUDT18, NUDT8, NUDX25, NUDX27, NUP1, NUP155, OASC, OBP2, OFP1, OFP13, OFP14, OFP17, OFP6, OFP7, OFP9, OLEO3, OMT1, OPR3,
ORC3, ORC4, ORC5, ORP2B, ORP4C, OSB3, OTP43, OVA1, OVA6, OXA1, OXP1, OXS2, OZF1, OZS1, PA2, PA200, PAA1, PAB1, PAD4, PAE2, PAL2, PAL3, PANC, PAO1, PAP1,
PAP10, PAP18, PAP2, PAP20, PAP28, PAP85, PAPP2C, PAPS2, PARC6, PARG2, PARP1, PAS2, PBE1, PBL1, PBP1, PCFS4, PCK1, PCR11, PDAT, PDC3, PDCB4, pde194, PDF1.2c, PDIL5-3, PDIL5-4,
PDLP1, PDLP3, PDLP7, PDV1, PEN1, PEP, PEPC1, PER4, PERK12, PERK14, PERK5, PETC, PEX11A, PEX12, PEX13, PEX5, PEX6, PFA-DSP1, PFD3, PFD5, PFD6, PFK1, PGI1, PGK1, PGM2,
PGSIP3, PHO1, PHO1;H1, PHO2, PHOT2, Phox2, Phox3, Phox4, PHS1, PHS2, PHT1;2, PHT4;2, PID, PIF3, PIF7, PIL5, PIN1, PIN3, PIN4, PIN6, PIN8, PIP1C, PIP2;5, PIP2;8, PIP2A,
PIP3, PIP5K1, PIP5K3, PIRL4, PIS2, PIT1, PK1B, PKR2, PLA-I{gamma}1, PLA2-ALPHA, PLAT3, PLDGAMMA1, PLDP1, PLP5, PLP8, PLPB, PLR1, PLT1, PMAT1, PME1, PME3, PME5, PMEPCRF, PMT5, PNC2,
Pol{lambda}, POP1, POP2, POR C, PP2-A10, PP2-A13, PP2-A14, PP2-A2, PP2-A8, PP2-B15, PP2C52, PPC1, PPC4, PPCK1, pPLAIIIbeta, PPOX, PPX2, PR5K, PRA1.B2, PRA1.G2, PRE5, PRK2A, PRK6, PRL1, PRMT6,
PRMT7, PRN, PROPEP1, PROPEP2, PROPEP3, PROPEP5, PRP39-2, PRP40C, PRR1, PRR2, PRXCB, PRXR1, PS2, PSBP-1, PSBW, PSD3, PSK1, PSK4, PSK5, PSL4, PTAC4, PTAC9, PTB1, PTF1, PTI1-4,
PTL, PTR1, PUB13, PUB15, PUB19, PUB22, PUB25, PUB29, PUCHI, PUM10, PUM2, PUM4, PUM7, PUP19, PUP5, PUP6, PUR2, PUR5, PUT4, PWD, PXY, PYE, PYL10, PYL4, PYL6,
PYL7, PYRD, QRT2, QRT3, QUL1, QWRF2, QWRF3, QWRF4, RABA1d, RABA1i, RABA2c, RABA2D, RABA5E, RAD4, RAD50, RAD52-1, RAD54, RAD9, RALFL4, RAN4, RAP2.4, RBL14, RBL4, RBL6, RBOHB,
RBP45B, RBP47A, RBP47B, RCAR3, RCD1, RCI2A, RD21A, RD22, RDR2, REF6, REM22, REV, RFC1, RFL1, RFR1, RGD3, RGF2, RGF4, RGL2, RGP2, RH1, RH39, RHA1B, RHA2A, RHA2B,
RHA3B, RHB1A, RHD1, RHD6, RHL2, RHL41, RHM1, RHS6, RHS8, RIC4, RIE1, RIF10, RIN2, RING, RIP1, RIP2, RIP4, RIPK, RK1, RK3, RKL1, RLK4, RLM3, RLP18, RLP24,
RLP38, RLP4, RLP44, RLP52, RLP55, RLT2, RMI1, ROC1, ROC7, ROL5, ROPGEF14, ROPGEF3, ROXY1, RPA2, RPB5E, RPL12-B, RPL18AA, RPL23AB, RPN10, RPN1A, RPN8A, RPS10, RPS18C, RPS2, RPS6,
RR16, RR2, RR20, RR22, RR23, RR5, RRA2, RRS1, RRTF1, RSH2, RTFL17, RTFL2, RUG1, RUL1, RUP2, RUS4, RUS6, RUXF, RVE2, SAB, SAC51, SADHU2-1, SADHU5-2, SAG20, SAMC1,
SAP130a, SARK, SAUR36, SBH1, SCC3, SCL13, SCL28, scpl18, scpl20, scpl28, scpl3, scpl30, SCPL32, SCPL45, scpl46, SDD1, SDE3, SDE5, SDF2, SDG2, SDG29, SDG37, SDN2, SDR1, SDR2,
SDT, SEC1A, SEP4, SERAT2;1, SERAT2;2, SERAT3;2, SERK5, SETH6, SFC, SFR2, SGF29a, SGR9, SHB, SHH2, SHM3, SHN1, SHOC1, SHV3, SHW1, SIAR1, SIB1, SIGA, SIGC, SIM, SINAT2,
SIP1;2, SIP1A, SIR, SK13, SK20, SK8, SKIP5, sks17, sks5, SLAH1, SLK2, SLK3, SMAP2, SMO2-1, SMO2-2, SMT2, SMU1, SNL3, SNX1, SNZ, SOB3, SOG1, SOL1, SOS2, SOS3,
SOT7, SP1L5, SPC98, SPDS1, SPDS3, SPH1, SPI, SPIK, SPL10, SPL11, SPL12, SPL14, SPL15, SPL5, SPL7, SPPL2, SPS1, SPS1F, SPY, SQE2, SQE3, SR1, SRC2, SRF2, SRF7,
SRO2, SRS2, SRS6, SS1, SS3, ST4A, ST4C, STL2P, STM, STN1, STOMAGEN, STOP1, STP1, STP6, STT3A, STY17, STY46, STZ, SUA, SUB, SUC1, SULTR1;2, SULTR4;1, SULTR4;2, SUMO5,
SUR1, SUS1, SUS6, SUT2, SUT4, SUVH1, SUVH4, SVL1, SVR3, SWEET1, SWEET11, SWEET12, SWEET13, SWEET14, SWEET2, SWEET4, SWEET7, SWEET8, SWEETIE, SYN2, SYN4, SYP112, SYP131, SYP42, SYP52,
SYP72, SYP81, SYTB, SYTD, TAF6B, TAFII15, TAS1B, TAS3b, TBL1, TBL14, TBL2, TBL26, TBL28, TBL34, TBL36, TBL39, TBL43, TBL9, TBP2, TCH2, TCL2, TCP10, TCP3, TCP4, TDP1,
TDR1, TED3, TEL2, TEM1, TES, TET5, TGA1, TGA9, TGG1, TH1, THA1, THO1, THY-1, Tic20-V, TIC21, Tic32-IVa, Tic62, TIM, TIM50, TINY2, TIP, TIR1, TLP-3, TLP11, TLP3,
TLP9, TMAC2, TMKL1, TMN1, TMN6, TOC120, TOC132, TOC159, TOC64-V, Toc90, TOE2, TOE3, TOM20-3, TOPP6, TOR, TOZ, TPK1, TPPD, TPPE, TPPG, TPPJ, TPR1, TPR12, TPR15, TPR16,
TPR2, TPR9, TPS04, TPS1, TPS12, TPX2, TRA2, TRH1, TRM10, TRM15, TRM23, TRM24, TRM25, TRM7, TRM8, TRM9, TRN2, TRX2, TRZ1, TSD2, TT12, TT16, TT4, TT8, TTA1,
TTA2, TTL, TTL1, TTN1, TUB2, TYRDC, U2.3, U2.4, U2A', U2AF35B, U3D, U49.1, UAP56a, UBC11, UBC14, UBC20, UBC22, UBC23, UBC29, UBC9, UBP12, UBP26, UBP5, UBQ14, UBQ4,
UBQ8, UCN, UCP2, UFO, UGE1, UGE5, UGLYAH, UGP2, UGP3, UGT71C3, UGT72E2, UGT73B3, UGT73D1, UGT74D1, UGT75B1, UGT76E1, UGT80B1, UGT85A1, UGT85A3, UGT85A5, UGT89B1, UKL3, UMAMIT10, UMAMIT11, UMAMIT14,
UMAMIT16-psi, UMAMIT21, UMAMIT23, UMAMIT31, UMAMIT34, UMAMIT35, UMAMIT45, UMAMIT8, UNE4, UPL4, UPS1, URED, UVR8, VAD1, VAMP713, VAP27-1, VDAC4, VEL2, VFB1, VHA-A1, VIIIA, VIN3, VIP5, VLN1, VLN2,
VLN4, VLN5, VND1, VPS26A, VPS26B, VPS28-1, VPS35B, VPS35C, VPS54, VSR6, VTC2, VTE5, WAK1, WAK3, WAK4, WAVE2, WAVH1, WHY1, WIH1, WIP1, WIP3, WLIM2a, WLIM2b, WNK2, WOL,
WOX1, WOX11, WOX13, WOX14, WOX4, WOX8, WPP2, WR3, WRKY27, WRKY28, WRKY36, WRKY48, WRKY51, WRKY54, WRKY62, WRKY65, WRKY66, WRKY8, WRKY9, XBCP3, XCP1, XCP2, XIC, XIF, XIH,
XIK, XIP1, XK-2, XLG1, XLG2, XRCC2, XRI1, XRN2, XRN3, XRN4, XTH10, XTH28, XTH7, XYL4, YSL3, YSL5, YUC2, YUC3, YUC4, YUC8, Z-ISO, ZCF125, ZCF37, ZF14, ZFP1,
ZFP11, ZFP3, ZFP8, ZIF1, ZIGA4, ZIP1, ZIP5, ZIP6, ZIP7, ZPR1, ZPR4
